Vicugna vicugna: curated Gene Ontology annotations
Source: UniProt-GOA
Evidence codes: ISS sequence or structural similarity

mitochondrial inner membrane (cellular component, GO:0005743)
- MT-CYB (Cytochrome b): located in, ISS
